Gene set: decreased circulating tumor necrosis factor level
Species: Mus musculus (genes given as human orthologs)
Database: Harmonizome dataset MPO Gene-Phenotype Associations
Description: reduction in the amount in the blood of a serum glycoprotein produced by activated macrophages and NK cells and involved in initiating local inflammatory responses, particularly by its action on the endothelium of local blood vessels; its actions result in increased vascular permeability and induction of expression of adhesion molecules on the endothelium (Mammalian Phenotype Ontology, MP_0008554)
Link: http://www.informatics.jax.org/searches/Phat.cgi?id=MP:0008554
Set type: phenotype
Association: gene-phenotype associations from phenotyping studies of knockout mice
Measurement: association by various assays depending on phenotype

Genes (41):
- ADAM17 (ADAM metallopeptidase domain 17)
- APBA3 (amyloid beta precursor protein binding family A member 3)
- ARID5A (AT-rich interaction domain 5A)
- BBS12 (Bardet-Biedl syndrome 12)
- C3 (complement C3)
- CD14 (CD14 molecule)
- CD19 (CD19 molecule)
- CD44 (CD44 molecule (IN blood group))
- CLIC4 (CLIC family member 4)
- ENPP2 (ectonucleotide pyrophosphatase/phosphodiesterase 2)
- F3 (coagulation factor III, tissue factor)
- FFAR2 (free fatty acid receptor 2)
- FOXN1 (forkhead box N1)
- FOXO1 (forkhead box O1)
- IFIT2 (interferon induced protein with tetratricopeptide repeats 2)
- IFNGR1 (interferon gamma receptor 1)
- IL22 (interleukin 22)
- IL6R (interleukin 6 receptor)
- IRAK2 (interleukin 1 receptor associated kinase 2)
- IRAK4 (interleukin 1 receptor associated kinase 4)
- IRF5 (interferon regulatory factor 5)
- LEP (leptin)
- MAPKAPK2 (MAPK activated protein kinase 2)
- MIF (macrophage migration inhibitory factor)
- MSTN (myostatin)
- MYD88 (MYD88 innate immune signal transduction adaptor)
- NFKBIB (NFKB inhibitor beta)
- NPY1R (neuropeptide Y receptor Y1)
- PARP1 (poly(ADP-ribose) polymerase 1)
- PELI1 (pellino E3 ubiquitin protein ligase 1)
- PILRB (paired immunoglobin like type 2 receptor beta)
- PRKCE (protein kinase C epsilon)
- RHBDF2 (rhomboid 5 homolog 2)
- S100A9 (S100 calcium binding protein A9)
- SIGLEC1 (sialic acid binding Ig like lectin 1)
- SRA1 (steroid receptor RNA activator 1)
- THBD (thrombomodulin)
- TICAM1 (TIR domain containing adaptor molecule 1)
- TLR2 (toll like receptor 2)
- TNF (tumor necrosis factor)
- TRADD (TNFRSF1A associated via death domain)
